Organism: Homo sapiens
Source: Harmonizome dataset Pathway Commons Protein-Protein Interactions
Set type: interacting protein
Association: protein-protein associations from low-throughput or high-throughput protein-protein interaction data
Measurement: association by data aggregation

Genes (10):
NEDD4, EP300, TP73, TP63, TOLLIP, UBC, KDM6A, CREBBP, CEP250, BCL3

Gene set: N4BP2
NEDD4 binding protein 2. This gene encodes a protein containing a polynucleotide kinase domain (PNK) near the N-terminal region, and a Small MutS Related (Smr) domain near the C-terminal region. The encoded protein can bind to both B-cell leukemia/lymphoma 3 (BCL-3) and neural precursor cell expressed, developmentally downregulated 4, (Nedd4) proteins. This protein binds and hydrolyzes ATP, may function as a 5'-polynucleotide kinase, and has the capacity to be a ubiquitylation substrate. This protein may play a role in transcription-coupled DNA repair or genetic recombination. [provided by RefSeq, Jul 2008] (NCBI Entrez Gene Database, 55728)
Link: http://www.ncbi.nlm.nih.gov/gene/55728
